Organism: Homo sapiens
Source: Human Phenotype Ontology gene annotations

Genes with this phenotype in their diseases (44):
- TOP3A (DNA topoisomerase III alpha): Autosomal recessive progressive external ophthalmoplegia (ORPHA:254886, frequent)
- PLD3 (phospholipase D family member 3): spinocerebellar ataxia 46 (OMIM:617770)
- MORC2 (MORC family CW-type zinc finger 2): Autosomal dominant Charcot-Marie-Tooth disease type 2Z (ORPHA:466768, very frequent)
- NEUROG1 (neurogenin 1): cranial dysinnervation disorder, congenital, with absent corneal reflex and developmental delay (OMIM:620469, 1/1)
- CAPN1 (calpain 1): autosomal recessive spastic paraplegia type 76 (OMIM:616907, 2/8)
- VRK1 (VRK serine/threonine kinase 1): neuronopathy, distal hereditary motor, autosomal recessive 10 (OMIM:620542, 3/6)
- HNRNPA1 (heterogeneous nuclear ribonucleoprotein A1): Inclusion body myopathy with Paget disease of bone and frontotemporal dementia (ORPHA:52430, occasional)
- XRCC4 (X-ray repair cross complementing 4): short stature, microcephaly, and endocrine dysfunction (OMIM:616541, 2/2)
- SYNE1 (spectrin repeat containing nuclear envelope protein 1): Autosomal recessive ataxia, Beauce type (ORPHA:88644, very rare)
- PIEZO2 (piezo type mechanosensitive ion channel component 2): arthrogryposis, distal, with impaired proprioception and touch (OMIM:617146)
- NEFH (neurofilament heavy chain): Charcot-Marie-Tooth disease axonal type 2CC (OMIM:616924)
- CCT5 (chaperonin containing TCP1 subunit 5): Mutilating hereditary sensory neuropathy with spastic paraplegia (ORPHA:139578, frequent)
- ATP13A2 (ATPase cation transporting 13A2): Autosomal recessive spastic paraplegia type 78 (ORPHA:513436, frequent)
- HEXB (hexosaminidase subunit beta): Sandhoff disease, adult form (ORPHA:309169, frequent)
- VCP (valosin containing protein): Inclusion body myopathy with Paget disease of bone and frontotemporal dementia (ORPHA:52430, occasional)
- FXN (frataxin): Friedreich ataxia (ORPHA:95, frequent)
- DGUOK (deoxyguanosine kinase): Adult-onset multiple mitochondrial DNA deletion syndrome due to DGUOK deficiency (ORPHA:329314, frequent)
- ACOX1 (acyl-CoA oxidase 1): Mitchell syndrome (OMIM:618960)
- HNRNPA2B1 (heterogeneous nuclear ribonucleoprotein A2/B1): Inclusion body myopathy with Paget disease of bone and frontotemporal dementia (ORPHA:52430, occasional)
- GJC2 (gap junction protein gamma 2): leukodystrophy, hypomyelinating, 2 (OMIM:608804)
- DARS2 (aspartyl-tRNA synthetase 2, mitochondrial): Charcot-Marie-tooth disease axonal type 2LL (OMIM:621485, 2/2)
- FGF14 (fibroblast growth factor 14): Spinocerebellar ataxia type 27A (ORPHA:98764, frequent)
- SAMD9L (sterile alpha motif domain containing 9 like): spinocerebellar ataxia 49 (OMIM:619806, 5/9)
- RRM1 (ribonucleotide reductase catalytic subunit M1): Autosomal recessive progressive external ophthalmoplegia (ORPHA:254886, frequent)
- PTRHD1 (peptidyl-tRNA hydrolase domain containing 1): neurodevelopmental disorder with early-onset parkinsonism and behavioral abnormalities (OMIM:620747, 4/4)
- AIFM1 (apoptosis inducing factor mitochondria associated 1): Severe X-linked mitochondrial encephalomyopathy (ORPHA:238329, very frequent); X-linked hereditary sensory and autonomic neuropathy with hearing loss (OMIM:300614); Charcot-Marie-Tooth disease X-linked recessive 4 (OMIM:310490)
- EEFSEC (eukaryotic elongation factor, selenocysteine-tRNA specific): neurodevelopmental disorder with progressive spasticity and brain abnormalities (OMIM:621102, 1/1)
- ATL3 (atlastin GTPase 3): neuropathy, hereditary sensory, type 1F (OMIM:615632, 4/4)
- OPA1 (OPA1 mitochondrial dynamin like GTPase): Behr syndrome (OMIM:210000, 2/4)
- TK2 (thymidine kinase 2): Autosomal recessive progressive external ophthalmoplegia (ORPHA:254886, frequent)
- GAN (gigaxonin): giant axonal neuropathy 1 (OMIM:256850)
- HINT1 (histidine triad nucleotide binding protein 1): Autosomal recessive axonal neuropathy with neuromyotonia (ORPHA:324442, occasional); Gamstorp-Wohlfart syndrome (OMIM:137200)
- IARS2 (isoleucyl-tRNA synthetase 2, mitochondrial): Leigh syndrome (ORPHA:506, occasional)
- SHMT2 (serine hydroxymethyltransferase 2): neurodevelopmental disorder with cardiomyopathy, spasticity, and brain abnormalities (OMIM:619121, 1/3)
- POLG (DNA polymerase gamma, catalytic subunit): progressive external ophthalmoplegia with mitochondrial DNA deletions, autosomal recessive 1 (OMIM:258450); Recessive mitochondrial ataxia syndrome (ORPHA:94125, frequent); Spinocerebellar ataxia with epilepsy (ORPHA:254881, frequent); 3 more
- PLEKHG4 (pleckstrin homology and RhoGEF domain containing G4): Spinocerebellar ataxia type 4 (ORPHA:98765, occasional)
- DHX16 (DEAH-box helicase 16): neuromuscular disease and ocular or auditory anomalies with or without seizures (OMIM:618733, 1/4)
- TWNK (twinkle mtDNA helicase): Perrault syndrome 5 (OMIM:616138); mitochondrial DNA depletion syndrome 7 (hepatocerebral type) (OMIM:271245, 2/2); progressive external ophthalmoplegia with mitochondrial DNA deletions, autosomal dominant 3 (OMIM:609286, occasional); 1 more
- CTSD (cathepsin D): neuronal ceroid lipofuscinosis 10 (OMIM:610127, 2/5)
- COX20 (cytochrome c oxidase assembly factor COX20): mitochondrial complex IV deficiency, nuclear type 11 (OMIM:619054)
- KLC2 (kinesin light chain 2): spastic paraplegia, optic atropy, and neuropathy (OMIM:609541)
- MFN2 (mitofusin 2): Autosomal dominant Charcot-Marie-Tooth disease type 2A2 (ORPHA:99947, very frequent)
- PRICKLE1 (prickle planar cell polarity protein 1): epilepsy, progressive myoclonic, 1B (OMIM:612437)
- LMNA (lamin A/C): Charcot-Marie-Tooth disease type 2B1 (ORPHA:98856, very frequent)

Phenotype: Sensory axonal neuropathy
An axonal neuropathy of peripheral sensory nerves.
Identifier: HP:0003390
Synonyms: Axonal sensory neuropathy
Parent terms: is a Sensory neuropathy; is a Peripheral axonal neuropathy
